Organism: Drosophila melanogaster
Source: FlyEnrichr library GO Biological Process GeneRIF Predicted zscore
Set type: genes predicted for the term from their co-expression with genes already linked to it

Genes (23):
ADD1, alpha-Cat, Cep135, chm, Chro, CtBP, dlp, Eph, Ephrin, exd, Hsf, N, Nipped-A, PlexA, PlexB, Ptp69D, pzg, Sfmbt, shg, sl, Top2, Utx, Wnt5

Set: neurogenesis (GO:0022008)
